# Methicillin sensitive Staphylococcus aureus

Organism: Homo sapiens
Source: Enrichr library PheWeb 2019
Set type: genes mapped to variants associated with a trait
Resource: http://pheweb.sph.umich.edu/

Genes (16):
AMY1C AP000295.9 COL21A1 DNAH8 EGFLAM EMP2 ICOSLG IL10RB KSR2 MIER3 NEBL OR11H4 PFKL SCFD2 TERT ZNF138
